Penicillium crustosum: curated Gene Ontology annotations
Source: UniProt-GOA
Evidence codes: ISS sequence or structural similarity

cytoplasm (cellular component, GO:0005737)
- H2E5X2 (Large ribosomal subunit protein P1): located in, ISS

cytosolic large ribosomal subunit (cellular component, GO:0022625)
- H2E5X2: part of, ISS

cytoplasmic translation (biological process, GO:0002181)
- H2E5X2: involved in, ISS

(2E,6E)-farnesyl diphosphate synthase activity (molecular function, GO:0004337)
- penG (Geranylgeranyl pyrophosphate synthase penG): enables, ISS

dimethylallyltranstransferase activity (molecular function, GO:0004161)
- penG: enables, ISS

geranylgeranyl diphosphate synthase activity (molecular function, GO:0004311)
- penG: enables, ISS

structural constituent of ribosome (molecular function, GO:0003735)
- H2E5X2: enables, ISS
